CTD Gene-Chemical Interactions
Organism: Homo sapiens
Source: Harmonizome
Chemical-gene interactions curated from literature

CNR1, CNR2 (1,3-dihydroxypropan-2-yl 11-(3-hydroxy-5-(2-methyloctan-2-yl)phenoxy)undecanoate)
ALOX5, PTGS1 (Receptors, IgE)
GSTT2 (1-menaphthyl sulfate)
ACOX1, CPT2, PLIN2 (1-(carboxymethylthio)tetradecane)
CRTC2, MTOR, PML (PP242)
SLC22A2 (Butylscopolammonium Bromide)
AKR1C3 (N-(4-chlorobenzoyl)melatonin)
FOS (WAY 100135)
GLB1, NAMPT, PARP1, RETN (Nicotinamide Mononucleotide)
AGT, KCNH2, NPPA, PDE7B (vinpocetine)
PAFAH1B1 (isosorbide-5-mononitrate)
AHR, CYP1A1, CYP1A2, CYP1B1 (S-sulindac)
CXCL8, PARP1 (tricetin; Flavone hydroxylated at positions 3', 4', 5, 5' and 7. (Chemical Entities of Biological Interest Ontology, CHEBI_507499))
NR4A2, TNF (Streptomycin; A amino cyclitol glycoside that consists of streptidine having a disaccharyl moiety attached at the 4-position. The parent of the streptomycin class (Chemical Entities of Biological Interest Ontology, CHEBI_17076))
IFNG, IL10, PARP1 (Tetanus Toxoid)
BCHE, CHRNA4, CHRNB2, MB (Succinylcholine; A quaternary ammonium ion that is the bis-choline ester of succinic acid. (Chemical Entities of Biological Interest Ontology, CHEBI_45652))
CSF1, EGFR, ERBB2, ERBB3 (CMF regimen)
AKR1C3 (Bromazepam)
LDLR, ZBTB17 (T 113242)
CAT (aminoacetone; A propanone consisting of acetone having an amino group at the 1-position. (Chemical Entities of Biological Interest Ontology, CHEBI_17906))
CALCA, TAC1 (Nizatidine)
ABCB11, CCL2, CCL3, CYP3A4 (amprenavir)
AADAT, ABAT, KYAT1, FMR1, GAD1, RELN (Vigabatrin)
ABCG2, CD38, CDH2, GGT1 (Novobiocin)
TRPM8, TRPV1 (citronellyl acetate; A carboxylic ester that has formula C12H22O2. (Chemical Entities of Biological Interest Ontology, CHEBI_70478))
AKT1, MAPK1, MAPK3, MMP9 (GGTI-2133)
IFNG, PANX1 (MK 473)
LHB, NOS2, PDE5A, PRKG1, PRL (Triptorelin Pamoate)
PTAFR (MK 287)
IL2RA (B3(Fv)-PE38KDEL recombinant immunotoxin)
